Organism: Arabidopsis thaliana
Source: Gene Ontology annotations
Aspect: cellular component
Evidence codes: IDA direct assay

Genes annotated directly (7):
- AT1G21610 (wound-responsive family protein): located in, IDA PMID:25086063
- AT1G77310 (wound-responsive family protein): located in, IDA PMID:25086063
- AT4G40030 (Histone superfamily protein): located in, IDA PMID:25086063
- AT4G40040 (Histone superfamily protein): located in, IDA PMID:25086063
- AT5G10980 (Histone superfamily protein): located in, IDA PMID:25086063
- HIRA (histone chaperone HIRA-like protein): located in, IDA PMID:25086063
- SGA2 (ASF1 like histone chaperone): located in, IDA PMID:25086063

GO term: rDNA protrusion
Any of the tandem arrays of rDNA localized at the periphery of the nucleus and protruding into the nucleolus, and associated proteins. May be visible as a single or double spot by DAPI staining.
Identifier: GO:0030875
Synonyms: ribosomal DNA protrusion
Parent terms: is a cellular anatomical structure; part of nucleolar chromatin
